Organism: Mus musculus
Source: Alliance of Genome Resources disease annotations
Evidence codes: IEA electronic annotation

Associated genes (2):
- Kng1 (kininogen 1): implicated via orthology, IEA based on KNG1 (Hsa)
- Kng2 (kininogen 2): implicated via orthology, IEA based on KNG1 (Hsa)

Disease: high molecular weight kininogen deficiency
A blood coagulation disease characterized by deficiency of high molecular weight kininogen but not of low molecular weight kininogen resulting in abnormal surface-mediated activation of fibrinolysis that has material basis in homozygous or compound heterozygous mutation in the KNG1 gene on chromosome 3q27.3. Both high and low molecular weight kininogen are encoded by the KNG1 gene.
Identifier: DOID:0111676
Synonyms: congenital high-molecular-weight kininogen deficiency; Fitzgerald trait; Flaujeac Factor Deficiency; HMWK Deficiency; total kininogen deficiency
Parent terms: is a autosomal recessive disease; is a Inherited Blood Coagulation Disease
